L-glutamate import across plasma membrane
Danio rerio, Gene Ontology annotations

The directed movement of L-glutamate from outside of a cell, across the plasma membrane and into the cytosol.

Identifier: GO:0098712
Synonyms: L-glutamate import into cell; L-glutamate(1-) import into cell
Parent terms: is a L-glutamate transmembrane transport; is a amino acid import across plasma membrane
Aspect: biological process
Evidence codes: IBA biological aspect of ancestor

Genes annotated directly (1):
- slc1a2b (solute carrier family 1 member 2b): involved in, IBA
